Organism: Homo sapiens
Source: GenCC gene-disease validity submissions

Genes (1):
- SDCCAG8 (SHH signaling and ciliogenesis regulator SDCCAG8): moderate (autosomal recessive, Ambry Genetics); strong (autosomal recessive, Labcorp Genetics (formerly Invitae)) PMID:251096 PMID:20835237; definitive (autosomal recessive, G2P) PMID:20835237 PMID:22626039

Disease: Senior-Loken syndrome 7
Identifier: MONDO:0013326
